# ISL2 (ISL LIM homeobox 2)

Organism: Homo sapiens
Source: ChEA3 tissue library, heart
Content: genes co-expressed with the factor in samples of this tissue

Co-expressed genes (300):
RP11-447H19.1, RPS10P2, RP11-294C11.1, MT1CP, RP11-529H20.3, PRR13P2, RPS10P5, OR5AH1P, CCND2P1, GS1-124K5.8, TP53TG3B, CDC50CP, ADAM6, AC005255.5, PFN1P10, RP11-192N10.2, RP11-215P8.1, NUTF2P3, RBMY2BP, RP11-113K21.3, MCFD2P1, CTC-250P20.2, RPL37AP8, CTC-527H23.1, ATP8A2P1,
RP11-313M3.1, RP11-265D19.6, OR4N4, KCNK4, RP11-704M14.2, RP11-413E6.11, PYY2, RP11-214K3.25, C5orf67, RP5-1061H20.3, RP11-144C15.1, RP11-425L10.1, BEND3P2, ETDB, DNMT3L, FOXD3, RP1-172N19.1, ENPP7P7, UPK1A, PRR13P1, CTD-2568A17.1, FERD3L, RP11-264F23.1, RPL23AP21, GS1-21A4.2,
RNF126P1, CIBAR1P1, ENHO, RP11-1281K21.1, FAM25EP, FDPSP7, HNRNPA1P15, VENTXP6, LDHAL6B, CTC-312O10.2, CHST4, RP1-37E16.12, C16orf82, OR6F1, MBL3P, RP11-618P13.1, BTNL10P, CICP4, GJB5, RP11-132M7.2, C11orf97, CTD-2575K13.6, CSNK1A1P3, TLX1, RP11-466P24.5,
STPG2, CTD-2574D22.6, RP11-58C22.1, IGHJ4, ARSLP1, TJP3, RP11-549A6.1, AMY1B, NBPF4, TRDJ2, MT1HL1, VSTM2A, TFAP2E, RP11-275F13.3, HMGN2P38, HMGN2P4, RP11-322E11.6, CASP1P2, CTD-2134P3.2, OR6M2P, TRPV5, OR10Y1P, GPAA1P1, RP11-340E6.1, KRT89P,
HMGB3P20, RP5-875O13.7, RSPH10B2, ASCL5, LINC00431, AL450992.6, AC007238.1, CTB-161M19.2, TSSK2, TUBBP5, HLA-DPB2, SCG3, RP11-402P6.13, RPS10P28, AKR1C4, RP3-370M22.8, RP11-342A23.1, FAM238B, NKX2-1, GHRHR, RP11-385J1.3, RPL23AP86, ST13P10, HMGN2P36, WHR1B,
AC018755.18, RSPH10B, ANKRD30A, RPL7P15, RP11-686G8.1, RP11-119H12.1, RP11-100G15.10, MARK2P9, AMY1A, PNOC, LRRC37A11P, RBMY2AP, RP11-403F21.4, ANTXRLP1, RPL13P6, RP11-119J18.1, MED28P8, PTMAP4, PCBP2, PAX9, UBE2Q2P11, VENTX, AC136612.1, CYP27B1, RP11-98L12.2,
AC025263.3, RP11-51F16.9, OVOL1, CXorf49, CXorf49B, AKAP17BP, ANKRD18CP, FAM86C1P, MAL2, TMEM191A, OR3A3, FAM90A26, TSSK1B, SUV39H1, NRN1L, NUTF2P2, HMGN2P47, RP11-745A24.2, GARIN4, CLEC12B, SYNE4, CATSPERZ, RP11-741G21.1, OR7E14P, STARD6,
FRG2KP, FAM86B1, FTH1P8, CSNK1A1L, RP3-407E4.4, CICP23, CCL3L3, XX-CR54.1, MT1F, KCTD14, RP3-401D24.1, MYB, IGKJ4, RIPK4, RBM8B, FAM86FP, HSPD1P6, RFPL1, CFAP99, CTD-2116N17.1, MRPL42P4, OR52V1P, HMGN2P35, RP11-465B22.3, AC007272.3,
FAM86EP, LGALS9B, SEPTIN7P6, BICDL2, GOLGA8O, TMED11P, RNF2P1, RP13-210D15.9, OR6E1P, RAB40AL, HAUS5, RP13-228J13.10, PPP1R2P10, RP11-551L14.8, MT1XP1, NCOR1P1, MANEAL, ST13P5, APOBEC3B, CLEC20A, NLRP11, AC006115.6, RP11-727F15.14, SLC12A5, CR392000.1,
FAM86B3P, RP11-515E23.1, H2AZP1, SLC44A3-AS1, GS1-600G8.4, SMIM35, KRT6B, ATG9B, AC092798.2, RP11-368M16.7, ST13P15, CPO, ITPRID1, RP11-402P6.9, RP11-477J21.2, CYP2G1P, RP11-303G3.6, RP11-402G3.5, HMGN2P27, PGCKA1, RPL23AP74, CTD-2207L17.1, TMEM265, RP11-466F5.6, KRT18P34,
BAGE2, CHRM1, CTD-2012J19.1, MT1H, RP11-690I21.3, RP11-123K3.4, LY6L, CDIPTOSP, KDM4D, RP5-1065J22.4, ALPP, ACTG1P10, PADI6, LRRD1, OR2A42, ACSM5P1, GET1P1, DNASE1L2, LILRA4, RP11-83J16.3, SFTA3, ACR, HNRNPCP3, RP11-369J21.13, TPBGL,
RP11-159H22.1, AMD1P1, RP3-369A17.2, BMP8A, OR4N2, ATP2C2, DNAAF4, CLCP1, RP11-645C24.4, FAM25G, RP1, RP11-260N14.1, HNRNPCP2, ENPP7P3, AP000304.12, RP11-464D20.2, SLC25A1P5, OR4B2P, OR2A4, MRPL35P2, RP11-211N8.3, RP1-172H20.4, TMEM61, ZNRF2P2, KDM8
